Relations of Homo sapiens C1QC in MSigDB transcription factor motif sets, through Pathway Commons

C1QC has its expression controlled by FOXO4; MAZ; MYOD1; NR1H3; TCF3; TP53.